GO term: establishment of spindle orientation
Species: Drosophila melanogaster
Database: Gene Ontology annotations
Description: Any process that set the alignment of spindle relative to other cellular structures.
Identifier: GO:0051294
Synonyms: orienting of spindle; spindle orientation
Parent terms: is a establishment of spindle localization; part of establishment of cell polarity
Child terms with annotated genes: establishment of mitotic spindle orientation (23); establishment of meiotic spindle orientation (3)
Aspect: biological process
Evidence codes: IBA biological aspect of ancestor; IMP mutant phenotype

Genes annotated directly (6):
- pins (partner of inscuteable): involved in, IMP PMID:16377571
- l(2)gl (lethal (2) giant larvae): involved in, IBA
- Galphai (G protein alpha subunit i): involved in, IMP PMID:16377571; IMP PMID:17726110
- aurA (aurora A): involved in, IMP PMID:17182870; IMP PMID:17182871
- Khc-73 (Kinesin heavy chain 73): involved in, IMP PMID:16377571
- dlg1 (discs large 1): involved in, IMP PMID:16377571

Further genes annotated to more specific terms (23):
msps, Dred, Ran, wake, dsh, CG6664, Arl2, CG42383, asp, cv-c, cno, nudE, Klp10A, DCTN1-p150, Slik, Lis-1, ctp, mud, htt, p47, nod, aPKC, ana2
